# Prothrombin activation intrinsic pathway

Organism: Homo sapiens
Source: Enrichr library BioPlanet 2019
Set type: genes taking part in a curated pathway
Resource: https://tripod.nih.gov/bioplanet/

Genes (32):
A2M C1QBP COL4A1 COL4A2 COL4A3 COL4A4 COL4A5 COL4A6 F10 F11 F12 F2 F2R F5 F8 F9 FGA FGB FGG GP1BA GP1BB GP5 GP9 KLKB1 KNG1
PRCP PROC PROS1 SERPINC1 SERPING1 VWF ZFHX3
